Organism: Homo sapiens
Source: miEAA, GO Annotations indirect mature

microRNAs (97):
- hsa-miR-30b-5p
- hsa-miR-19b-3p
- hsa-miR-205-5p
- hsa-miR-519b-3p
- hsa-miR-526b-3p
- hsa-miR-548aw
- hsa-miR-106a-5p
- hsa-miR-186-5p
- hsa-miR-19a-3p
- hsa-miR-483-3p
- hsa-miR-154-5p
- hsa-miR-301a-3p
- hsa-miR-548au-3p
- hsa-miR-145-5p
- hsa-miR-335-5p
- hsa-miR-93-5p
- hsa-miR-519d-3p
- hsa-miR-155-5p
- hsa-miR-3661
- hsa-miR-574-3p
- hsa-miR-6891-3p
- hsa-miR-933
- hsa-miR-519c-3p
- hsa-miR-18a-5p
- hsa-miR-5582-3p
- hsa-miR-616-5p
- hsa-miR-27b-3p
- hsa-miR-449b-5p
- hsa-miR-34a-5p
- hsa-miR-548aj-5p
- hsa-miR-4783-5p
- hsa-miR-203a-3p
- hsa-miR-144-5p
- hsa-miR-1260b
- hsa-miR-8062
- hsa-miR-27a-3p
- hsa-miR-20a-5p
- hsa-miR-200c-3p
- hsa-miR-92a-3p
- hsa-miR-616-3p
- hsa-miR-551b-5p
- hsa-miR-5701
- hsa-miR-454-3p
- hsa-miR-4295
- hsa-miR-4528
- hsa-miR-200b-3p
- hsa-miR-199a-5p
- hsa-miR-888-5p
- hsa-miR-6867-5p
- hsa-miR-130b-3p
- hsa-miR-34c-5p
- hsa-miR-125b-5p
- hsa-miR-302a-5p
- hsa-miR-452-5p
- hsa-miR-449a
- hsa-miR-548g-5p
- hsa-miR-371b-5p
- hsa-miR-224-5p
- hsa-miR-373-5p
- hsa-miR-548f-5p
- hsa-miR-26b-5p
- hsa-miR-6715b-3p
- hsa-miR-631
- hsa-miR-130a-3p
- hsa-miR-670-3p
- hsa-miR-6731-3p
- hsa-miR-6072
- hsa-miR-519a-3p
- hsa-miR-548c-3p
- hsa-miR-204-5p
- hsa-miR-31-5p
- hsa-miR-146a-5p
- hsa-miR-1468-3p
- hsa-miR-8076
- hsa-miR-34a-3p
- hsa-miR-20b-5p
- hsa-miR-548x-5p
- hsa-miR-125a-5p
- hsa-miR-301b-3p
- hsa-miR-574-5p
- hsa-miR-421
- hsa-miR-1-3p
- hsa-miR-4668-5p
- hsa-miR-6715a-3p
- hsa-miR-548t-5p
- hsa-miR-17-5p
- hsa-miR-410-3p
- hsa-miR-513a-5p
- hsa-miR-548az-5p
- hsa-miR-375-3p
- hsa-miR-144-3p
- hsa-miR-4799-5p
- hsa-miR-26a-5p
- hsa-miR-183-5p
- hsa-miR-3666
- hsa-miR-182-5p
- hsa-miR-106b-5p

microRNA set: atrioventricular valve formation (GO:0003190)
